Organism: Saccharomyces cerevisiae S288C
Source: Alliance of Genome Resources disease annotations
Evidence codes: IEA electronic annotation

Associated genes (1):
- MIP1 (DNA-directed DNA polymerase gamma MIP1): implicated via orthology, IEA based on POLG (Hsa)

Disease: sensory ataxic neuropathy, dysarthria, and ophthalmoparesis
A mitochondrial metabolism disease characterized by mitochondrial dysfunction resulting in adult onset of sensory ataxic neuropathy, dysarthria, and progressive external ophthalmoparesis that has material basis in homozygous or compound heterozygous mutation in POLG on 15q26.1.
Identifier: DOID:0111276
Synonyms: ataxia neuropathy spectrum; ATAXIA NEUROPATHY SPECTRUM DISORDERS; autosomal recessive sensory ataxic neuropathy with mitochondrial DNA deletions; EPM5; MIRAS; mitochondrial recessive ataxia syndrome
Parent terms: is a autosomal recessive disease; is a motor peripheral neuropathy; is a ophthalmoplegia; is a mitochondrial metabolism disease; is a progressive myoclonus epilepsy; is a Dysarthria
